Organism: Homo sapiens
Source: GenCC gene-disease validity submissions

Genes (1):
- SUFU (SUFU negative regulator of hedgehog signaling): strong (autosomal dominant, Franklin by Genoox) PMID:33024317

Disease: ocular motor apraxia, Cogan type
Identifier: MONDO:0009764
